Organism: Gallus gallus
Source: Gene Ontology annotations
Aspect: biological process
Evidence codes: IEA electronic annotation

Genes annotated directly (3):
- EGLN1 (egl-9 family hypoxia inducible factor 1): involved in, IEA
- VHL (von Hippel-Lindau tumor suppressor): involved in, IEA
- CUL3 (cullin 3): involved in, IEA

GO term: regulation protein catabolic process at postsynapse
Any process that modulates the frequency, rate or extent of the chemical reactions and pathways resulting in the breakdown of a protein at the postsynapse.
Identifier: GO:0140252
Parent terms: is a regulation protein catabolic process at synapse
